condensed chromosome, centromeric region
Homo sapiens, Harmonizome dataset GO Cellular Component Annotations 2023

The region of a condensed chromosome that includes the centromere and associated proteins, including the kinetochore. In monocentric chromosomes, this region corresponds to a single area of the chromosome, whereas in holocentric chromosomes, it is evenly distributed along the chromosome. (Gene Ontology, GO_0000779)

Link: http://amigo.geneontology.org/amigo/term/GO:0000779
Set type: cellular component
Association: gene-cellular component associations from curated gene annotations
Measurement: association by literature curation

Genes (10):
- AURKB (aurora kinase B)
- CBX3 (chromobox 3)
- CENPA (centromere protein A)
- CENPC (centromere protein C)
- CENPE (centromere protein E)
- MEIKIN (meiotic kinetochore factor)
- NCAPD2 (non-SMC condensin I complex subunit D2)
- NCAPD3 (non-SMC condensin II complex subunit D3)
- SGO1 (shugoshin 1)
- SYCP2L (synaptonemal complex protein 2 like)
